Organism: Homo sapiens
Source: Harmonizome dataset TISSUES Experimental Tissue Protein Expression Evidence Scores
Set type: tissue
Association: protein-tissue associations by integrating evidence from experimental studies
Measurement: association by data aggregation

Genes (76):
- EEF1A1 (eukaryotic translation elongation factor 1 alpha 1)
- CLU (clusterin)
- GAPDH (glyceraldehyde-3-phosphate dehydrogenase)
- VIM (vimentin)
- HSPA1A (heat shock protein family A (Hsp70) member 1A)
- PSAP (prosaposin)
- B2M (beta-2-microglobulin)
- FTH1 (ferritin heavy chain 1)
- RPL3 (ribosomal protein L3)
- APOD (apolipoprotein D)
- ACTB (actin beta)
- UBC (ubiquitin C)
- RPL41 (ribosomal protein L41)
- ACTG1 (actin gamma 1)
- NR4A1 (nuclear receptor subfamily 4 group A member 1)
- NUP210L (nucleoporin 210 like)
- GFAP (glial fibrillary acidic protein)
- RPS18 (ribosomal protein S18)
- MBP (myelin basic protein)
- TPT1 (tumor protein, translationally-controlled 1)
- MGP (matrix Gla protein)
- TUBA1A (tubulin alpha 1a)
- CALM2 (calmodulin 2)
- IGF2 (insulin like growth factor 2)
- RPL37A (ribosomal protein L37a)
- EEF1G (eukaryotic translation elongation factor 1 gamma)
- RPS23 (ribosomal protein S23)
- TMSB4X (thymosin beta 4 X-linked)
- TMSB4XP8 (TMSB4X pseudogene 8)
- S100A10 (S100 calcium binding protein A10)
- RPS27A (ribosomal protein S27a)
- RPS15 (ribosomal protein S15)
- RPLP1 (ribosomal protein lateral stalk subunit P1)
- RPS16 (ribosomal protein S16)
- RPL27 (ribosomal protein L27)
- RETSAT (retinol saturase)
- RPS11 (ribosomal protein S11)
- USP48 (ubiquitin specific peptidase 48)
- RPS13 (ribosomal protein S13)
- EIF4A2 (eukaryotic translation initiation factor 4A2)
- EEF2 (eukaryotic translation elongation factor 2)
- HSPA8 (heat shock protein family A (Hsp70) member 8)
- RPL27A (ribosomal protein L27a)
- RPL30 (ribosomal protein L30)
- RPL8 (ribosomal protein L8)
- ATP5F1A (ATP synthase F1 subunit alpha)
- RACK1 (receptor for activated C kinase 1)
- ITM2B (integral membrane protein 2B)
- RPL9 (ribosomal protein L9)
- RPS24 (ribosomal protein S24)
- PEBP1 (phosphatidylethanolamine binding protein 1)
- RPS28 (ribosomal protein S28)
- SNX32 (sorting nexin 32)
- COX6A1 (cytochrome c oxidase subunit 6A1)
- UBB (ubiquitin B)
- CCNI (cyclin I)
- RPL32 (ribosomal protein L32)
- RPL34 (ribosomal protein L34)
- RPL39 (ribosomal protein L39)
- PLP1 (proteolipid protein 1)
- BEX3 (brain expressed X-linked 3)
- RPL37 (ribosomal protein L37)
- RPS29 (ribosomal protein S29)
- TTR (transthyretin)
- YWHAE (tyrosine 3-monooxygenase/tryptophan 5-monooxygenase activation protein epsilon)
- CNP (2',3'-cyclic nucleotide 3' phosphodiesterase)
- CALM1 (calmodulin 1)
- STXBP1 (syntaxin binding protein 1)
- ZIC1 (Zic family zinc finger 1)
- ZBTB18 (zinc finger and BTB domain containing 18)
- COXFA4 (cytochrome c oxidase associated subunit FA4)
- DPYSL2 (dihydropyrimidinase like 2)
- NME7 (NME/NM23 family member 7)
- CHGB (chromogranin B)
- SNAP25 (synaptosome associated protein 25)
- ALDOC (aldolase, fructose-bisphosphate C)

Gene set: nerve
Any of the filamentous bands of nervous tissue that connect parts of the nervous system with the other organs, conduct nervous impulses, and are made up of axons and dendrites together with protective and supportive structures. (BRENDA Tissue and Enzyme Source Ontology, BTO_0000925)
